Factor: SMAD3 (SMAD family member 3)
Organism: Homo sapiens
Source: GTRD 20.06 (part 7 of 8)
Method: at least one ChIP-seq meta-cluster of the factor in the promoter, -1000 to +100 bp from the transcription start site

Bound genes, continued:
UBXN10-AS1, CRIP1, RPL30P9, RPL17P30, KDM5A, LRRC23, KIAA1217, NME1-NME2, FAUP4, ADPRM, ENSG00000250644, PCDH18, ENSG00000270321, ZNF460, RNU6-841P, ILF3, FXYD6, ODF2, NSMCE1, REXO2, UCP1, LRP2, SETMAR, THUMPD3-AS1, TNFAIP6,
ENSG00000249345, LOC124904522, PGAM1, LITAF, HSPA4, LRRC38, ITGB1BP2, RNA5SP480, RFX8, ZNF101, ENSG00000244300, SEMA3B, ENSG00000280040, SLC25A51, TBC1D8B, TLN1, BRD7, CDCA7L, DNAJC27-AS1, MPZL2, PCBP4, GSC, BBS9, MTFMT, A2M-AS1,
DLG3-AS1, LINC02868, NR4A3, SMCP, ENSG00000248807, LOC124907880, FAM168A, HOXA9, AC079760.1, SLC20A2, AC004825.2, CRY2, MCM10, MYO9A, IGF2-AS, KLHL28, GAR1-DT, ENSG00000230024, LRRC4B, AC128687.2, EFCAB13, LINC03143, IFI6, ATP1B1, ARRDC4,
SERHL2, AC024909.1, FBXO45, SMYD3-AS1, RNU6-178P, RPL21, PPARG, FEM1A, ENSG00000270969, ACTG1P25, SPG11, OCIAD2, ZNF106, AC073389.1, PFKFB3-AS1, CNBP, ENSG00000223745, ENSG00000240063, ENSG00000250602, TMEM39A, SFI1, ALKBH7, AFF1, CALR3, PTP4A1,
CDC50A, LOC124907725, LOC124904137, ENSG00000260778, KRT86, PSEN1, MAP3K8, ZBED4, CCDC66, PLCL2, MIR5708, RAB11FIP1, SH2B3, DTX3L, MDM4, WDR77, KCNH1, ENSG00000259709, MYG1, TIMM17A, NOVA1, ENSG00000237004, ITGA1, RN7SL762P, SNAPC4,
RAD54L, EEF1AKMT3, LOC403312, APEX2, FAM86FP, ARHGEF39, COL2A1, IFTAP, ENSG00000230284, SNORA63B, EZR, AL445645.1, FOCAD, HMMR, GOLT1B, CERT1, IDO1, AKR1C1, PGAP1, ENSG00000213536, TMEM43, SLC49A4, AC022182.1, RNU6-380P, GGCTP1,
PROSER2, KBTBD11-AS1, AC037450.1, ENSG00000144455, RGS3, SFR1, PLXNA2, CEBPB-AS1, AC104823.1, ZFP64, EZH1, SPRR2A, ZNF24, AP5S1, SETD4, AC068831.6, CENPM, ENSG00000271511, PITX1, PDE4DIPP6, ZDHHC8, LRIG3-DT, AC068196.1, NPAT, SFXN5,
FAM86DP, GPR158, HADHA, EPHA5, AADAT, H2BC11, RFFL, SEC14L1, IGSF10, REXO4, ENSG00000270342, LRRC78P, GPLD1, POU2F2, AC004477.3, ENSG00000258655, IFFO2, DNASE2, ENSG00000226822, NEPRO-AS1, BGLAP, MIR155HG, TMEM100, DDX25, HARS2,
CCDC110, SLC52A2, DHX16, LINC00973, TMEM105, HDHD3, OR1X1P, ENSG00000205794, TEX41, HPCA, BCL9L, VN1R53P, POFUT4, AC018742.1, BRI3BP, PDPR, TBC1D20, TMEM132B, MTMR3, AC068675.1, CCN3, ENSG00000263212, MEIS2, RGS5, MTDH,
IL6, RBP1, CSAG4, ULK2, ENSG00000241383, C5orf46, SEZ6, NELL2, DGCR6L, NKX6-1, ENSG00000235636, SCARF2, ENSG00000253577, ZBTB21, TTN, TGIF2-RAB5IF, ENSG00000268107, RNU6-592P, PTBP2, ZBTB5, ENSG00000227036, ENSG00000249141, SP5, DORIP1, NMT1,
PML, DENND3-AS1, RPS2P10, TOMM40, PCK2, UQCC4, ZSCAN22, MEX3A, AC007879.2, ITGB1BP1, RBM15-AS1, PDCD5, XXYLT1-AS1, LINC02356, NARS1, ENSG00000273512, GS1-24F4.2, ADISSP, ABI1, CFDP1, CLDN14-AS1, LIPG, COL4A5, ENSG00000233747, CCBE1,
ENSG00000267905, TTLL5, ENSG00000225442, EIF5, INPP5F, SNHG20, VMA12, LAT2, AL158069.1, LOC100505985, LOC105375623, ZBED3, TENT4B, RAB11A, RNU6-188P, BUD13, ZNF282, PGAM5, HTD2, SCAF11, TACO1, ABCB8, LINC01778, HRK, ENSG00000227803,
ENSG00000259098, NSG2, MIF4GD-DT, AF111169.3, LOC105373496, ENSG00000261635, ENSG00000267121, ENSG00000232117, ENSG00000272410, ALG11, PDE4DIP, THAP5, SERTAD1, SNRPE, PATL2, GJA5, C10orf67, HIVEP3, ENSG00000272921, ENSG00000146521, GALNT9, ENSG00000263709, PGPEP1, C20orf141, SLC7A6OS,
ARHGEF26-AS1, CSNK1G3, ENSG00000236617, TAF10, TMEM167B-DT, SOX12, BTG1, LOC105369728, MIR4757, ENSG00000248626, CFAP73, DOCK6, DESI1, ENSG00000279149, POU2F1, NOTCH1, LOC124900193, H4C16, PATL1, PHF11, PTPN18, PTMA, PET100, YWHAE, SECISBP2,
ARK2N, CAPN12, POLD1, TMEM41A, NCLN, INTS15, TPRG1, IL23A, PTPN14, HOXC11, PPARA, ECHDC3, TFPI, OR5T2, CAMKK2, RNA5SP241, SCNN1A, FBXL9P, YLPM1, CSNK1E, FBXO46, TWSG1, LOC124909446, ENSG00000206828, ENSG00000256128,
AC074044.1, CHCHD3, MROH8, POGLUT2, LPGAT1-AS1, ZNF407, ZYG11A, ENSG00000261691, TRIM4, HSPG2, COMTD1, MINDY3, RNU6-1276P, RDM1, AC025252.1, MTERF3, RNF122, TAOK3, AC005972.3, ZNF462, P2RX5-TAX1BP3, PPP2R2A, AC244250.1, RHOH, ENSG00000280387,
UBAC2-AS1, IDI2-AS1, ARHGEF2-AS1, RNU6-777P, RPL5, LINC03009, TEX9, CITED4, ALOX12P2, VEGFA, MT-TS1, PLAC8, POSTN, LDC1P, PRR15, USO1, ASPHD2, MAPK13, TRIR, ZNF827, TICAM2, POLN, ENSG00000258569, LOC101928796, MAPDA,
PDZD7, MTHFD2, TOGARAM2, FBXL3, AF121898.1, SS18L2, SQLE-DT, SRRM1, ZNF487, AC002398.1, RBM42, PIK3CA, MPI, NIF3L1, ZNF627, SEPTIN7P7, GPKOW, EBP, IGFL2-AS1, AL353811.1, PDE5A, ZBED8, AL357673.2, PRECSIT, CYP1B1,
SMAD9, AF213884.3, SEPTIN1, TENM4-AS1, ENSG00000279171, ENSG00000279282, ENSG00000230834, CAMK4, AC074050.2, ENSG00000230289, MIB2, SALL1, AASS, ENSG00000260706, ZNF790-AS1, SPACA6, DNAH6, ORMDL2, ADGRB3, LBH, RGS12, TFCP2L1, MRTFA, S100A5, AKIRIN2,
CREG2, ERI2, AFG2A, SMIM29-AS1, CLCA4, PRKCE, LINC01686, FPGT-TNNI3K, TIGD5, PALM2, AC010883.1, HARBI1, NFAT5, RMDN3, MRPL48, ARMC8, MIR4500, SERTAD3, ZNF555, SELPLG, HGD, AC007881.3, HES5, AC243547.2, ENSG00000227438,
EGFR, YIPF7, AC026803.2, TRAM1, ENSG00000227543, CYP19A1, GSR, ENSG00000277524, ZCWPW2, LCA5L, TTLL11, ENSG00000224063, GEMIN4, AL162591.2, STK3, PKD1P6, SMARCD3, ZNF700, RPSA, ZNF271P, AL135905.1, FOXQ1, MOGAT3, MTG2, SLC25A38,
RNF144A, NCAPH2, DERL3, AC114956.3, NLGN2, DCTN3, ZNF573, ENSG00000213904, BOLA3, NCOA2, DYNLL1, ME2, ELN-AS1, LOC101929106, PRMT2IP, SSU72L6, RAB21, BCKDK, AL358472.4, RASA1, LOC100420385, TSPAN19, TAF12, INPP4B, ENSG00000226440,
ENSG00000224467, AC010973.2, INSIG1, MSH4, CATSPERE, RNH1, GLTP, GALNT18, MMUT, GFER, CNIH4, BX539320.1, ENSG00000255966, LAMA5, TMED7-TICAM2, SS18L1, FAM221B, ENSG00000166848, ELOC, ENSG00000226213, ZNF540, STXBP5, ACAT1, WT1-AS, RAET1K,
UBE2S, EMC3, EFR3A, STXBP5-AS1, IL1R1, CCDC14, C1QTNF6, ZNF341, BCOR, PPM1F, NUCLEOLIN, RN7SL3, VKORC1, LINC01465, PARP8, TNFRSF11A, MIR5696, CST9, LCMT1-AS1, ENSG00000241592, RPRD1B, KLLN, LINC00467, SCAMP4, WHAMM,
HPS4, MTF1, TSEN54, RRP1B, IL12RB1, SERTAD4, AC005304.1, POGLUT1, ZNF32, ATRAID, ZFC3H1, FN1, SLC2A3, LMX1B, AC120024.1, SLC67A2, MDH1, ENSG00000280266, LMBRD1, PLPP2, OTUD7A, FO704657.1, HS6ST2, PTAFR, KCNH6,
SNX17, ENSG00000275414, PSMB10, SSTR5, LOC101927143, KIAA0040, FGF11, PCDHB1-AS1, LINC01549, LOC105373418, CHTOP, ENSG00000255568, SUB1, ZNF175, ENSG00000230530, TTC23L, ENSG00000279407, ZNF865, AC021016.3, SLC34A2, TMEM87B, FOXN2, ANKRD42-DT, KLKP1, ENSG00000232298,
MFN1, SLC12A2-DT, RN7SL444P, DPY30, ZHX1, MKNK2, PPHLN1, TMEM178A, ENSG00000253823, ZNF691, ALDH3B1, ENTPD5, NCDN, MGLL, ENSG00000259677, TMEM45B, NDST4, GSTM3, RALBP1, PITPNA, TRPM8, LCP1, NUTM1, MIR4276, MRPL28,
KHNYN, LRRC47, ENSG00000205754, TFDP1, TRAIP, AHCYL2, GMCL1, LINC00578, ENSG00000224786, CHSY3, CARD14, NAPA, SHLD2, GOLGA8B, AC117386.2, AC068205.2, ENSG00000267778, F2, AL033528.2, AC020910.5, LINC01116, RNA5SP442, LHFPL3, OLA1, ENSG00000267383,
IRAK4, ENSG00000280400, BBOX1-AS1, PRSS3, FOXO4, RNU6ATAC32P, NBPF11, NME9, CYP46A1, PCED1B-AS1, SVIL, PNKD, CAPN5, CFTR-AS1, CRHR1, ENSG00000228918, SYT3, AGBL1-AS1, RBFOX3, CDH24, UBA7, ENSG00000213513, XKR8, RNF114, RANGRF,
VDR, RPS20P25, LRFN2, TTLL12, PKP1, DYNLRB1, LINC02093, LOC124904890, NRBP1, ENSG00000269054, LRCH4, TBC1D14, NRTN, NQO2-AS1, ZMYND10, SNORD5, PSMB3, SLC25A25, TSPYL1, SUGT1P3, COL4A4, KRT10-AS1, PTPN6, CXCL12, RND3,
JUNB, MIR6737, PATZ1, ENSG00000234274, AGFG1, TMT1B, ENSG00000254929, SNORD18A, TMEM106C, SLC25A42, RPE, AC115622.1, ENSG00000230310, ENSG00000281039, DUBR, MIPOL1, CSRP1-AS1, DHFR, MIR23A, ATP8B1-AS1, ZNFX1, COASY, MAP1LC3A, CCDC69, GNB2,
RNA5SP60, SNORD25, CDADC1, ENOPH1, EPS8L1, AC073530.1, IBTK, ENSG00000225513, CCNB2, CAPN15, AC025754.1, MPZL1, CSNK2B, UBXN2B, WSB2, ENSG00000268279, ENG, AL022323.2, ENSG00000270330, LOC643014, ISCA2, SYNE1-AS1, KL, NLRP3, ENSG00000239899,
CYP2J2, TMTC1, CERS6, HLA-K, SESN1, CD101-AS1, TCN1, NOP58, TTF2, MTFP1, AL713965.1, AC010632.1, RNA5SP448, WDR38, LYPD6, TRMT112, GPER1, CD244, GART, CDK4, BMS1P4, RNU6-1181P, THAP7-AS1, PAGR1, CTU2,
CCDC34, MKRN2OS, ZDHHC18, GPRIN2, SRRM2, MIR584, C22orf23, TERF1, MRE11, HLX, RANBP9, BTBD9, NFKBIZ, MAK16, ENSG00000280333, CT70, WDR1, NGRN, ATPSCKMT, AC068189.1, ENSG00000274823, MED26, HRH1, SYCP2, RAC1,
SOCS1, NTNG1, MGST1, TMPRSS13, BRMS1, NUTM2A-AS1, LOC124900409, MT1E, ARL16, ENSG00000229068, ENSG00000265179, LOC105374780, KMT5C, GARIN5A, NXNL2, CRLF1, AC008764.5, TRAC, GGA1, PATL1-DT, BCL2L2, SLC38A9, HIPK3, ENSG00000273998, ENSG00000236056,
RNU6-1231P, AC097372.1, CC2D2B, DPM3, AC051649.1, ZNF69, MSTO1, SHB, RMDN2, TIMP4, KCNJ4, C9orf72, MTND4LP24, ENSG00000253720, COA4, PUDP, LNX1-AS2, C6orf120, ENSG00000279524, SDK1, TUBE1, C15orf40, MINAR1, PACRGL, NOP9,
PRXL2C, ENSG00000274086, LINC02906, LOC105378798, DEF6, PIP5KL1, OBI1-AS1, MPPE1, SNHG8, LINC01484, PIP5K1A, SLC6A6, AC105094.2, RNF103, KIR3DP1, CRMP1, OTOP2, SEC14L5, PMAIP1, SNAI3, PSMC4, PRRC2C, AC105450.1, CDON, ENSG00000260173,
MON1A, AC002384.1, SERINC3, SLC45A4, TTYH2, GTF2E1, TPPP, ANKH, ZNF83, LAGE3, AL139420.2, FNTA, PRNP, H4C8, OR2M5, REL-DT, RAF1, ABCC13, DNAJB5, ENSG00000270177, RNA5SP146, SH3GLB1, SLC35F3, EIF2AK1, TTC38,
TOM1, STAT1, SOX15, PITHD1, UQCC3, FBXL17, AC098934.4, CDC16, ENSG00000148362, PRTN3, TMPRSS9, LOC101927018, RBFOX2, GBX1, RNF103-CHMP3, SULT1E1, ENSG00000258897, LARP4, NUP88, POM121C, WRAP73, ENSG00000257839, DIAPH1, AC105935.1, CIMIP6,
PIM3, FAM221A, PRRT4, AL033384.1, ALG2, ZNF852, CBX6, FASTKD2, PARLP1, COL3A1, VBP1, TMEM102, ENSG00000264187, MICU1, NTPCR, MYH14, ELL, AC084117.1, LARP4B, PYCARD-AS1, HERPUD2, HYI-AS1, FURIN, SMPDL3A, GPR157,
HES7, ENSG00000257920, ENSG00000277496, DCAKD, TMEM170A, ENSG00000255921, LOC102723701, CAPG, INSR, BSG, FAT1, AC004233.3, CCDC78, SMIM12, MIR100, AL663074.1, OAZ3, MRPL30, UFL1, C11orf68, COX6A1, AC121338.1, ZNF568, LINC01508, USP40,
SEPTIN6, RTL10, MIR298, CFI, ETFBKMT, GIT2, ENSG00000255606, NGDN, MRPS34, ENSG00000234699, PRKCQ, AC063962.1, MIR3199-2, AMBRA1, PHYKPL, UFSP1, LOC105369558, STAP2, ALKBH6, GALNT4, RBMS2, RAB35, SNORD114-20, GIGYF2, GBE1,
PTPRG, ZSCAN32, RPN2, ENSG00000279010, ENSG00000235102, EXOSC1, Z93930.2, ARHGAP1, TTLL8, ADAMTSL4, KCTD21-AS1, CCDC169-SOHLH2, PRRC1, ZNF695, VCF2, PWWP3B, ABHD16A, ENTPD8, ATP5MF-PTCD1, VEGFB, ENSG00000277718, ZNF195, MIR4667, FASTKD3, LRGUK,
ENSG00000231728, ENSG00000259558, NDUFS4, TMED7, TTBK2, PRPF3, SRCAP-AS1, SASS6, ENSG00000282836, ACAN, MIR570, MMP7, AC008667.3, PLIN4, SRF, DKK2, LINC01399, LINC01563, SFXN4, ST6GALNAC5, RNU6-793P, KIF13A, SLC2A4, LINC01101, AC026471.3,
LINC02609, CLCN5, MIR7977, TBC1D19, SPEN, TOR1A, MSMO1, CCNC, OR2Q1P, PALD1, APAF1, ENSG00000249494, CEP97, MAPKAPK5P1, TXNDC11, USP8, PRICKLE2, RUSC2, TMEM71, TJP1, H4C13, ZNF675, SYK, DAB2IP, ZFX-AS1,
SIRAL1, ENSG00000276116, VDAC3, HRAS, TRIM5, HHAT, ENSG00000280331, ENSG00000272057, WDR4, ENSG00000251802, RPL12P25, LOC101928450, CATSPER1, MACROD2, PIH1D1, SPINT1, CDC37L1-DT, ZNF56P, DRG1, LSM12, MTO1, AC011753.2, PDE8B, AC010983.1, AL512380.2,
ANTXRL, AC145423.2, RNA5SP321, TRIM46, ENSG00000281676, MRPL12, RN7SKP160, ENSG00000258964, ENSG00000236936, IRS2, SMYD2, SGK1, GDPGP1, ZNF574, RNF139-DT, CNR2, RIMKLB, AP003680.1, ENSG00000272916, WDR48, ENSG00000281613, PABPC1L, SAMD3, ENSG00000272274, LINC00886,
ODR4, CADPS, ZNRF3-AS1, RAB29, ENSG00000254851, KLHL29, LINC02518, LCT-AS1, RFESD, AC147651.3, KRI1, ENSG00000154874, ENSG00000233937, PTDSS2, RNU1-1, ZNF225, RTN2, CWC15, CFAP20, RPL13AP26, ENSG00000219992, IGLCOR22-2, PACRG-AS1, OIP5, ATP5PD,
AL008635.1, LINC01426, SLC19A2, AC091096.1, ENSG00000257390, ENSG00000279584, ZNF519, RPF2P2, CES2, DNAJA2, MUL1, MAP3K10, POGZ, ENSG00000225879, ARL8A, ENSG00000140650, SLC20A1, AC124069.1, XKR4, PSMB11, FAM20A, SPRYD7, LRATD2, UBR4, AMFR,
ENSG00000186301, ENSG00000278275, RN7SKP193, PDE4D-AS1, ENSG00000279908, SMURF1, IFITM10, MAGI3, S1PR5, SPATA13, SLC30A7, MIR548AQ, SERINC2, PDLIM3, COG7, LIG4, CXCL17, ENSG00000272822, CCDC150, ENSG00000283451, ENSG00000260924, MIR7973-1, LOC646012, SVIL-AS1, SLC6A4,
CEP76, CLTRN, ENSG00000236717, MIR1255A, DDX21, ANTKMT, ENSG00000274547, RILPL2, FUNDC1, LINC01690, PRR14L, NTMT1, RFC2, IPO5, AC083843.2, THOC6, ENSG00000249071, ENSG00000256950, SNX3, ITFG2, TDG, AC023300.1, AC007686.2, Z82214.1, HAUS8P1,
BSN, SLC60A2-DT, ADD1, TVP23B, ARL1, RNU2-4P, CCDC87, AL031714.1, PPM1K, UNC50, STAG3L3, SYPL1, SLC26A11, PID1, BCL2A1, LRRC32, AJUBA, PBX3, ZNF385D-AS2, EXOC2, DNAJB6, IL17RB, SLC5A3, TPM3, TRAPPC11,
STK32C, RAB1B, MYBPH, VN2R10P, LOC100418888, EPS8L2, LPAR3, MELK, ENSG00000229015, LINC02247, LYSMD1, NR2F1, PROSER2-AS1, ZNF324, PKD1L2, ZNF335, ENSG00000283321, JPT1, TRPV3, OTX1, GPC5, AC243585.2, TMLHE, ZMIZ2, RAET1E,
ENSG00000230140, HOOK3, SALL4, WLS, SNORD93, S100P, AC067817.1, SLC25A17, ENSG00000233225, ENSG00000280265, UBAC1, SEPTIN8, ART1, PDE7A, CA11, HSBP1, PPP6R3, LINC01111, SLCO4A1-AS1, ENSG00000181222, GPR108, MAF1, APEX1, NQO2, AP001267.1,
TRAP1, LOC105376060, ENSG00000236643, FAM107B, DHX35, CSGALNACT1-AS1, DDX11-AS1, CCDC3, TRIM59, ENSG00000260239, CDC25C, RSRC2, PLAG1, SPECC1L-ADORA2A, ARFIP2, IFT57, GUCY1B2, TSTD3, TAF4, AQP6, KNL1, GLCE, CTSC, AC092143.2, ANKFY1,
USP10, RNU6-918P, KSR1, NDUFA7, AL162511.1, PLG, OTUD7B, C1orf122, ENSG00000227271, CBX8, SH2D2A, AC005779.2, DNMBP, SBK2, TNFAIP1, REPIN1, FIRRE, PHKA2, ENSG00000269460, ENSG00000235042, RN7SL832P, ARHGAP30, ENSG00000144785, SNORD114-16, AC022211.3,
MIR4434, CDC42EP2, FAM13B, DDIAS, GANC, RNF31, BFSP2-AS1, PURA, AKAP3, ADGRE2, RN7SL35P, ENSG00000234233, PIK3IP1, Z82244.1, ZGPAT, ENSG00000272346, CCDC18, CDKN1A, HS2ST1, ENSG00000229766, AL359764.1, AMOT, CHST8, RNA5SP499, AIDA,
PHF21A, RNF212, SPSB4, GRAMD2B, FSIP1, GREM1, MOV10L1, AC135048.3, GNAO1-DT, SETBP1, RIN2, SLC35A4, ENSG00000232663, ENSG00000111780, VPS13C, SALL3, ALDH1B1, OXA1L, DDX3X, VAMP3, SYCE3, RPS21, SEC31A, UBR1, PAQR5-DT,
AC000035.1, ECPAS, VPS39, PLEKHG5, XPNPEP1, RAB40B, RPL31P43, ENSG00000253242, RAB11B, CHAC1, FOXD3, ZC2HC1C, PHLDA2, RN7SKP64, LBX1, PTPRF, ARL4A, HAX1, TPM3P9, ENSG00000267751, ADAMTSL3, ENSG00000275839, COA1, LINC01572, ARK2C,
NME7, TAS2R1, ADGRF1, ENSG00000225398, SEPHS1P6, ENSG00000250331, GAS7, FKBP3, ZSCAN31, AC008115.3, PCGF2, SLC18B1, TRABD-AS1, AC087749.2, ENSG00000226007, CYRIB, CFAP418, ENSG00000267582, CAPN13, CD34, CACNA2D2, AC008667.4, AC005339.1, ENSG00000228624, HEY1,
ZNF530, EDEM3, BCL2L1, CPNE2, ENSG00000236514, AC093227.1, ENSG00000282840, CTSZ, C3orf80, ENSG00000259020, DPYSL5, STX16, LOC105375747, PCSK6, PIAS2, ENSG00000229616, PRP4K, CCAR1, C10orf88B, MIR4746, MIS18A, RPL23AP5, FADS3, ENSG00000224968, DRC3,
ENSG00000133961, RPL11P5, ASPHD1, APOBEC1, DHRS11, DGCR8, SLC7A1, NID1, CHD9, SYVN1, RAB19, MEIS3, TFPI2, STRIP2, KPNA1, DEPTOR, SREK1IP1, ZNF596, PRKD3-DT, IDS, POLH, AP003174.2, TOX, ENSG00000226944, NDUFAB1,
GSDME, ENSG00000235262, UEVLD, STAT3, FRG1-DT, AL133467.2, AC073987.1, MT-TT, ENSG00000234282, COQ10A, SSR4, DMP1-AS1, ZC3H7A, CSMD2, SMAD3-AS1, ENSG00000259867, SUV39H1, GASK1A, PPEF1, YTHDF1, RTL8C, AC093424.1, IER5, SAMTOR, IGSF1,
STK17B, ZNF782, BCKDHA, ABCA5, ACAD9, EFHB, ENSG00000273721, RIMS2, KLHDC2, ALKBH2, PSG4, FEN1, TSKU-AS1, MIR3913-1, LNCHR1, GPR27, CHMP4C, ERFL, GTF2F1, MEIS1, ENSG00000254992, ENSG00000283253, GDF9, ENSG00000197582, AP000424.2,
AL691403.2, NCF4-AS1, LRRC34, NBN, ENTPD6, FADS1, NUFIP1, CDK9, HOXA10, SYCE1L, STMN3, RN7SL237P, CARD19, FAXDC2, ZKSCAN2, PBDC1, HOXB1, MARK1, APCDD1L, ZNF217, RNU6-859P, CLDN16, AANAT, AL391069.3, ZNF138,
RAB15, AATBC, RPP21, ENSG00000281311, ATP10D, PPP1R12A-AS1, ENSG00000273677, NPAS2, AL672277.1, ENSG00000176659, RNU11-4P, TMTC3, AC002128.1, SKIDA1, NUP50-DT, PSME2, AC093843.1, ENSG00000279789, FHL1P1, ENSG00000260526, NOMO3, LOC101928053, LOC102724159, PDZD2, ETNPPL,
OR2G1P, UXT, KCTD11, FCRLA, TOB1, SLC2A12, SLC47A2, AL023803.2, TEX52, AL353801.3, HDIP1, LOC100421259, RTTN, SUPT20H, ACAT2, AC006511.4, HLA-B, SQOR, ENSG00000268614, RPS29, PCSK4, PMPCA, HMGA2, GPX2, ENSG00000228056,
LRR1, ACBD3, LINC01159, ENSG00000229386, ZNF189, ENSG00000231310, WDR37, AC015819.2, LLGL1, TRBJ2-1, ENSG00000279699, ENSG00000279396, ENSG00000236053, RAB3C, AC126763.1, OXSM, AC008569.1, ENSG00000186493, FXR2, ENSG00000260093, ANKRD17-DT, ZNF525, MBD3, NRXN1, SNORD32A,
ENSG00000267318, FAM89A, AL137060.3, RN7SKP285, ENSG00000272663, VMO1, RMDN1, BLM, THUMPD2, ENSG00000248693, SNRNP27, PHF2, PPP4R3B-DT, ATP11A, ENSG00000279420, PSMC5, AC011445.2, AADACP1, GPSM1, MACROD1, ACTB, AC007952.4, RUVBL1-AS1, RNPEPL1, OR8D1,
ENSG00000277188, MIR1538, NRAD1, VSNL1, SIPA1, ENSG00000233117, RXFP2, ENSG00000231529, ITCH, ENSG00000260657, SLC27A3, RNA5SP122, CCDC13, ENSG00000266673, TRAJ52, ENSG00000245910, ACADSB, CXXC5, DTX3, XIRP2, AC118553.1, PLPP1, RUMY2, EIF2AK3-DT, ENSG00000249743,
EPDR1, AKT1S1, LPIN1, APOLD1, AQP11, PLEK2, ENSG00000177738, WDR83OS, PKD1, ANKRD28, ENSG00000259984, TFDP2, CHRNB4, NSUN3, AC018653.3, RASGRF2, JPT2, NCK1-DT, ENSG00000130703, FZD9, MIR4733HG, ENSG00000280211, SELENOH, GAB1, ENSG00000283265,
AC091564.2, LOC124904535, CSRP1, HSD17B7, ENSG00000230084, LRRFIP1, LOC124903667, AL450344.3, KISS1, P4HA3-AS1, ENSG00000226412, AL449423.1, AC009133.4, MRPL54, ZFYVE28, HTN1, HLA-G, PDCD2L, CRACDL, ENSG00000256028, AC010761.6, CFAP92, CREBZF, AL645941.1, DAXX,
LINC01098, TMED3, GNL1, SDHAP2, TRAF3IP2-AS1, HSD17B1-AS1, MGMT, LONRF3, COQ5, NOS3, SPOCD1, ATP13A2, BLVRB, GARNL3, LINC01271, ZNF440, R3HDML, AC024575.1, MAMDC4, ENSG00000274922, DZIP1, RASSF9, LOC124900316, SMIM15, GAS2L3,
HECTD2, ENSG00000276530, MIR4708, ENSG00000225880, TNFRSF10A, CAPN2, ATAD3A, EFCAB14, LONP1, KTN1-AS1, SNRPN, KIAA1958, NPTX2, MYCBP, CDH13-AS2, POLR2D, ALAD, UBAP1, ENSG00000252139, CBLN3, ZBED6, FBLIM1, DRD1, AC023509.3, ENSG00000259827,
RNU6-53P, CCDC43, CIBAR1-DT, CDK18, TPRA1, KCTD10, ENSG00000239523, KRT8P12, C5orf63, MGAT1, ENSG00000264860, KLF2-DT, ENSG00000256407, KDM3A, CTCF, MAFA, MIR3124, ABCB4, ENSG00000277653, LOC124902847, MBD6, PLEKHF2, ARL2-SNX15, SMAD7, IL6R-AS1,
KCNJ5, NOL4L, CCT3, ENSG00000247570, HMGXB3, PKP2, PLK4, DUTP7, EZR-AS1, SRPK1, B2M, SLC16A5, MNX1-AS2, JAG1, UBE2Q2, TRMT9B, RRAGC, CLTCL1, CPOX, TTC23L-AS1, TSC22D2, RNU6-263P, RPS5P8, RBBP8NL, RGS2,
SNORD101, ENSG00000270620, ENSG00000259157, VOPP1, TNNI3, LDOC1, ENSG00000260420, FAM162A, TESC, NCKAP5L, LINC03100, VWA1, AL158835.2, ENSG00000233483, LOC93429, SDF2L1, TIMM8A, CLEC12A-AS1, CTTN, AKNA, ENSG00000267750, MAMSTR, RAB22A, CCDC106, PCBP3,
TNC, ZNF420, SLCO4A1, ENSG00000256627, EMG1-1, ENSG00000229625, CCDC117, KIF9, TWIST2, PPP1R16B, LOC124909383, GRM2, ACAP1, RN7SL473P, AC109454.2, PLS1, ENSG00000266933, MLXIP, AC134312.4, SPRR2D, PAPOLA, ENSG00000278773, KIAA1586, PTPMT1, DPYSL3,
COG1, GDE1, HDX, STAG2, CRIP2, H2BC5, PLEKHA6, ISM1, TNXB, C3orf38, MRPS18C, ENSG00000146147, RSRP1, TYW1B, CKS2, SNRNP25, AL139099.4, TRIM3, BMP6, ENSG00000233792, RNF8, ZNF12, ENSG00000236307, DIMT1P1, TAF13,
NIPA2, TOGARAM1, TACC3, HERC1, CARM1, FAM114A2, DMTF1-AS1, FBXO41, ENSG00000259750, LINC02893, RPS15A, BZW1, ARRDC1, LOC100130801, TYRO3, AL360012.1, EXOSC9, RN7SL241P, TUBB6, RPL13AP27, SLC43A3, VPS13A, PUS1, PEPD, RBM39,
TNFAIP3, AC004160.1, DOCK10, DNAJA2-DT, LRRC36, ADAMTS3, TET3, AL354861.3, REG1B, MIR4500HG, SOCS2, RPF1, MACC1, CCNG1, ENSG00000271200, H2BC14, ENAM, SERHL, XRCC5, PACRG, GXYLT2, SLC25A27, DSTN, CDK14, TRAPPC2B,
MIR6798, MEMO1, SLC4A1AP, RNU6-193P, LINC02069, CERKL, PFN1, BDH2, ENSG00000230185, CABLES2, MIR4527HG, INKA2-AS1, PARPBP, CCDC138, LINC00641, TMEM47, FAM89B, SCAT8, PANK1, TCTN3, MIR760, CYTH4, LOC101927557, RNF212B, LOC124902477,
CYP4F8, ZNF593, HNRNPC, FTCDNL1, EMC1-AS1, CPA2, MGAT5B, ZNF875, MIR5695, DCAF11, LYAR, SLC27A5, MIR4435-2HG, TGFBR2, SNORD2, ENSG00000230570, ZNF826P, ST8SIA1, ENSG00000224032, FZD8, PGAP3, ENSG00000263020, NR1H4, AC233992.3, RRAGB,
IRAG1-AS1, LGALSL, LOC102723834, AC104123.1, ARHGEF9, AC013356.3, SDCBP2-AS1, LOC105370185, ENSG00000259953, CTSA, PDE3B, RFX4, AP1G2, ETV4, HEY2-AS1, PLGRKT, MIR548Q, SERPINB13, RDM1P5, PLD6, ENSG00000255188, DYRK4, AP005482.3, HTRA2, LRRC57,
LTAP1, DHFR2, MIR6853, LOC101927588, SCAMP2, ENSG00000268804, PTPRD, AC137590.2, SNORD60, SLFN12, STX12, DDX11L5, ERN1, NUDT6, BTBD7, IRF2-DT, ENSG00000224415, CA5B, ZNHIT2, SOWAHA, CDHR2, ANKRD52, FFAR2, JAM3, ZNF337-AS1,
AC068985.1, TUSC2, GDF15, CHAF1A, KRT18P3, PCNAP4, ALYREF, BACE2, ENSG00000225511, SLC39A4, ADGRA2, S1PR4, ZDHHC5, POLR3H, TBL3, VCL, MYL12B, DDX19B, RPS11P4, CAPZA1, TMEM106B, UXT-AS1, TNS2-AS1, DNASE1, KDM5C,
AC092687.2, AC026770.1, CHURC1-FNTB, SNCG, TAF6L, TMEM14B, RNU6-397P, ENSG00000221514, STX19, ENSG00000257221, AC243571.2, ENSG00000269181, SPCS3-AS1, ZNRF3, ENSG00000256030, GK5, SNTG2-AS1, DHCR24, PIP4P1, CPEB3, ENSG00000281873, STAU1, H2AC6, KDM2B, RN7SL802P,
ADAMTS15, BRME1, PACSIN1, PPP1R15A, LINC02449, NTM, PICK1, SEC23B, METTL23, SYT12, EPS15L1, RAD51AP1, USP35, CYP1D1P, TMEM177, LPIN3, IRF5, UBE2W, PTENP1-AS, GALNT8, ADGRD1, CFAP298-TCP10L, NDST2, NR0B2, TNFSF9,
ENSG00000236658, RPL11, SAMD15, RBM17, HS6ST3, C1D, BCL10, DYNC1I2, LZTS2, MIR506, ARFGEF3, CUX1, PHF13, JMJD7, RFX1, ZNF672, SCMH1-DT, E2F8, ICE1, P2RY1, RO60, CXCR4, LINC00707, EMP2, COG4,
ENSG00000263585, TRIM69, TOLLIP-DT, ENSG00000254789, ARMCX6, FAM66C, ENSG00000263917, FIG4, ZFP36L2, SAMD13, ENSG00000174403, LOC124904048, RNA5SP222, ANKRD37, RNF224, ENSG00000236519, AC022098.2, ZC3HC1, PSMA3-AS1, AL355303.1, RASL11A, ENSG00000268149, ENSG00000270578, RC3H1-DT, KLHDC8A,
ENSG00000225226, ENSG00000250762, DHX33, CKAP2-DT, VEZF1, DAZAP1, DEK, ENSG00000274310, ENSG00000228065, PDCD1LG2, CAPN1-AS1, NQO1-DT, TYSND1, UBA6, BX323046.1, CPSF4, ENSG00000253258, ENSG00000283332, STX10, L1CAM, C2orf69, MRPL13, CIB1, PRDM4, MYO3B-AS1,
QTRT2, PSMD9, GRPEL1, ENSG00000241146, KLHL24, NEDD9, MSN, DNAH11, ZBTB10, SCML2, ZNF17, SOX9, RBM18, JMJD1C-AS1, RNA5SP155, ENSG00000257622, ENSG00000237298, ENSG00000265313, TIMELESS, VEZT, NRSN2, VTN, ZNF606, CHMP1B, RPGRIP1,
MYLIP, GPR87, CHCT1, CNTROB, ENSG00000256969, AC073283.2, PUF60, GPSM2, ANKRD36B, PASK, FTL, ENSG00000181135, SNX24, PTPRM, ENSG00000225969, JTB-DT, ENSG00000279601, LMO7-AS1, RNF180, ENSG00000237166, NAE1, NLRP2, TCEAL1, ENSG00000223653, TIMP1,
NDUFC2, CTNNAL1, RBSN, MAN2A2, CASP8, D21S2088E, ATP6V1E1, CEP68, PPP2R2B, AC005256.1, ZC3H13, MTND3P13, MIPEPP3, CHIC1, ENSG00000223725, KLHL25, ENSG00000254762, CAB39, COX6C, B9D1, DCUN1D2, LINC02408, HJV, UNC119, LINC02902,
ARPC1A, LINC03011, DDX31, RNASEK, RMC1, SDCBP, PKD2L2, CEMP1, TMBIM1, FBXL2, NDUFB2-AS1, CLP1, CLSTN2-AS1, TTC9C, C1orf52, AL445685.1, ENSG00000145075, ACAP2, DPY19L3, PTP4A3, EIF1AX, ENSG00000235159, MLF1-DT, ENSG00000159239, SUPT5H,
PECR, LACC1, FSTL3, ALDH3A1, PTGES2, MMP19, AC093072.1, BMP1, LINC02749, AC109347.2, LINC01347, FGF20, DGKQ, RASSF4, AL359636.1, MIR378A, AC092849.2, MIR4645, NFATC1, CLECL1P, DNAJC16, AKTIP, HABP4, ENSG00000274293, AC027117.1,
AC103726.1, PARVG, KLF5, RUSC1, AC233280.1, MARCHF8, UBALD1, KMT2E, ETFB, TOMM40L, DIS3L-AS1, DLG1-AS1, PISD, LOC101928782, ENSG00000235522, RAB37, SETD2, AGFG2, LOC105375924, LAMB1, ETV1, PLEKHA2, AP002761.4, PPP1R2, ZNF34,
AC134349.1, SEPTIN7P13, AC114956.1, OSER1, AC010163.1, ERP29, GIPC2, DISP3, NOX5, SAV1, QPCT, AC092667.1, STUM, AL020997.2, RNU6-1039P, EMC6, SNORD114-22, RBM3, VAMP2, AC007950.2, RTL8B, ST3GAL2, CLPTM1, TBC1D26, PDXDC1,
GSAP, MRPS15, SIGMAR1, HPS3, ACTR8, TBL1X, AC091173.1, PARK7, LOC100996660, HLTF, AL731577.2, LOC124902860, BNIP3P29, CCND2, SMIM7, ENSG00000242073, LOXL1-AS1, PIP4K2C, LINC02028, GATM, TNRC6C, FER1L4, ENSG00000235021, ZNF616, TNRC18,
HNF4G, RHEX, MAFTRR, ENSG00000183514, LINC02550, THSD7A, IST1, CMC2, RN7SL784P, MTMR10, PMEL, ENSG00000215158, PRKAR2A, MYBL2, ENSG00000229273, ECD, LINC01592, ENSG00000225385, HAUS5, MRPS23, ZNF461, LOC105378933, RPS6KA5, RPL34P5, URM1,
MIR3188, KCNG3, USP43, GPX8, RN7SL602P, ENSG00000258620, CILK1, AC130710.1, NBPF15, ENSG00000240006, RCBTB1, RNU6-1055P, NHSL2, LINC03146, GTF3C2-AS2, PARG, TNFRSF4, NOP10, MANBAL, MAP3K9, DNAJC4, MIR3180-5, UFC1, AL138895.1, MRPS9,
AC007513.1, THAP7, CHPF, RBM14, MATK, AQP5-AS1, SNX19, CDKN2B, ENSG00000272969, CTNNA1, DHRS4L1, ORAI1, MIR1238, KIF2C, RPS10-NUDT3, ENSG00000248288, KHDRBS2, LOC100422287, MED8, PVR, ENSG00000243766, KDM4B, MCM9, TTC41P, LNPEP,
STAU2, MIR4258, BRINP2, PPP1R14B-AS1, ENSG00000269110, CCDC190, IL1R2, GTF3C1, DBT, TRBVB, ALK, ENSG00000228327, IRX4, MYOM1, TRAPPC4, INAFM1, PPP2R5C, CDNF, AL450469.1, SPAG17, ZNF687-AS1, ERO1B, HNRNPD, GCK, RN7SL198P,
AL355001.2, PKIB, SRRM5, SEPTIN7, PCF11, JARID2, CLMP, PARD6A, CACNB2, DCXR, AADACL3, ZNF605, SLC26A6, TGIF2, SNORD26, TAOK1, ZNF878, TTC13, ELAVL3, ENSG00000255104, TFG, RNA5SP320, AC004839.2, CFAP99, RPL8P5,
FHOD1, GATA5, DNAJB12, CAP2, DHRS4-AS1, CHCHD6, PARVA, HEXA, C4orf46, LOC101927344, ENSG00000197182, GOLGA7, SLC25A21, CXCL16, AC115102.1, GFOD3P, KBTBD6-DT, GET1, MIR3187, SCNN1D, FBN1, RPS19, ENSG00000272933, FOXB2, METTL13,
LDHD, APOL1, NCKAP1, SLC26A8, DTX4, VPS51, NAT9, RPL32P20, ENSG00000225138, LRRK1, KMO, LOC105376805, SLC35C1, PCTP, ANO2, THEM4, ITIH5, GNPTG, DTNA-AS1, PHB2, ADAMTSL1, ENSG00000279833, TMEM242, PPFIBP2, DNASE1L3,
GAR1, GADD45B, HSF1, LIPH, LINC02288, BUB1, GOLGA2P5, DRC5, SYNJ2BP-COX16, SLC4A11, FKBP2, PMPCB, DGCR5-1, CLN8, MYNN, COA3, DANT2, SNORC, ITGA9-AS1, ENSG00000273189, ENSG00000248692, EEF1G, COL16A1, ENSG00000258656, ROPN1L
